transmedullary neuron Tm11
Drosophila melanogaster, Alliance of Genome Resources curated wild-type expression

Transmedullary wide-field neuron that terminates in lobula layer 5 with both fine and bleb-type arborizations. It displays fine arborizations in medulla layers M6, M8 and M9, and has bleb-type arborizations in layers M6 and M8 (Morante and Desplan, 2008; Fischbach and Dittrich, 1989). It is a cholinergic neuron (Varija Raghu et al., 2011).

Identifier: FBbt:00003799
Synonyms: Tm11
Parent terms: is a wide field transmedullary neuron; is a adult cholinergic neuron

Genes expressed here (2):
- ChAT (Choline acetyltransferase): (adult stage, in situ reporter) PMID:21120933
- ey (eyeless): (adult stage, in situ reporter) PMID:18403201
